Organism: Homo sapiens
Source: ChEA3 tissue library, upper GI
Content: genes co-expressed with the factor in samples of this tissue

Co-expressed genes (300):
MAP3K12, ZNF75D, SCARB2, TAF1C, TANC1, SLC2A10, B3GNT9, IWS1, RP11-747I9.1, SPACA1, ARHGEF10L, CES3, BTF3P7, ZG16, FAM209A, FCGBP, RNF146, CTD-2015H6.2, RP11-254G11.1, RP11-823P9.3, ERN2, SRRD, TPT1P5, OCRL, NRSN1,
ARSB, RP11-795J1.2, DDI1, TMED11P, CTAGE14P, RPL23AP85, SOWAHA, PRELID1P3, YPEL5P2, RPL23AP59, RP11-255H23.5, ACSS2, CHAT, SNRNP70, SLC35B3, TMEM168, ZNF781, ZNF511-PRAP1, FKBP1AP2, SPACA4, GIT2, RP11-15J10.9, GSG1L, GPT, CDC42EP3P1,
DCAF4, DDX17, RP11-275I14.2, RPS3P2, ANKRD30BL, FAM114A2, TMEM72, NXPE4, RP11-95J11.1, RP11-697N18.2, PVRIG2P, RP11-47A17.2, RP11-43P8.2, RP11-98J23.1, FAM47A, RP11-434H6.2, SLC6A7, GAL3ST2, SDHDP2, HIRAP1, OAZ2, RXFP4, NXPE1, AC017028.1, TYRO3P,
URAD, CDX2, RP11-578F21.6, ZNF965P, YTHDF2P1, DUSP8P2, SPMAP2L, POU5F1B, RP11-451H23.1, FGFR2, RP11-382N13.3, ITIH3, ELOA2, MUC2, PPEF2, PRB1, RBMXL3, SRD5A3P1, MAP3K10, MAGI3, RP11-780M14.1, REPS2, MYO7B, ABCC10, FOXE3,
AC024060.1, FNDC5, KCNA6, PHB1P19, SP8, RP11-346C16.2, CCDC162P, ATOH1, PCK1, PLLP, CCDC92B, TMEM238, GRIN1, WDR6, ALG1L8P, ANGPTL8, TRBV29OR9-2, BLTP1, HNRNPH1, DGKQ, AC104073.1, RP11-77K12.1, BCRP8, H3-4, UGT1A13P,
PSMD10P1, AC129492.1, LAMP3, LY6G6E, AMN, RP11-241M13.2, ZNRF2, EFNB1, WNK2, ERBB2, EPS8L3, AJM1, CCDC6, LETM1P2, FAM149A, DADB-127H9.10, OMP, KB-1247B1.1, CC2D1A, RETNLB, TESK2, NOTCH1, CDX1, STUM, AC109631.1,
LDHD, RP11-573M3.3, RP11-512F24.1, CHCHD4P4, GP9, NEU4, ABCG8, PCDH8P1, AXIN1, MAN2C1, RP11-141C7.3, RP5-998G20.1, RP11-314N13.10, LLGL2, ZFHX3, RP11-148O7.2, DIDO1, CEACAM16, PROB1, SF3B1, RP5-1061H20.3, RP11-345J13.1, KCNV2, SLC25A6P3, RP11-613E4.4,
MTCO1P15, RP11-172C16.5, MAST2, IPO4, MYO9B, RP11-7G12.2, NRARP, HAND1, BTF3P12, RP11-497H16.5, CTC-344H19.6, NPY4R, MARK2P8, KIR3DS1, AC114812.5, MYL6BP1, EIF4HP2, RP11-328P23.3, LGALS4, AC092384.1, RNF113B, KCNJ9, SBF1P1, AC127070.1, DISP2,
MTCO3P9, RP11-212F11.1, ENGASE, ATP2A3, AC005838.2, SLC67A1-AS, RP11-172C16.4, CDHR1, FCSK, YR211F11.2, AGGF1P6, TSR3, TNRC18, AC018867.1, ATP8B1, GULOP, DGKZP1, LENG8, KIFC2, ARHGAP44, RP11-560G2.2, SLC32A1, NRBF2P5, ABCC3, SKOR2,
TNFRSF14, BICDL2, GLRB, RP11-62C3.10, SRRM2, C17orf100, MUC5B, CFTR, PTGDR, YTHDF1P1, SIPA1L3, DDAH1, HMGCS2, RP11-731D1.1, USP35, TRMT13, NSF, ME3, OR2A13P, BNIP3P17, PKD1P1, HOXA11, FSTL1, E2F3P2, AC096649.1,
HTATSF1P2, CTB-25J19.1, PWWP2A, GOLGA8Q, RP11-160A9.3, PHGR1, ABR, CTD-3222D19.2, P4HTM, CD164, RP11-5A19.5, LTBP4, RP11-349G13.3, THAP7, SLC12A2, RP11-178L8.4, MEI4, IL17RE, SMAD6, RP11-641C17.1, GALNT10, MAPK8IP3, ABL1, SLC60A2, CCNJP2,
TAS2R43, RP11-139K1.2, H1-4, PLCG2, KLHL22, TMEM186, CAPN15, EME2, CA7, AIFM3, RIPOR2, RNF14, PCDH18, SPON1, WFDC6, SPATA13, NHERF4, CYP2C58P, TNPO1, RP11-208G20.3, HERC2P2, ANO7, SPRY3, MYH14, RP11-57G10.1

Transcription factor: CREBZF (CREB/ATF bZIP transcription factor)
